Organism: Homo sapiens
Source: Rat Genome Database disease ontology annotations
Evidence codes: IAGP association of genotype and phenotype

Genes annotated directly (1):
- SLC39A5 (solute carrier family 39 member 5): IAGP from ClinVar; IAGP from OMIM; IAGP from ClinVar PMID:25741868

Disease: Myopia 24, Autosomal Dominant
Identifier: DOID:9008442
Synonyms: myopia-24; MYP24; SLC39A5-RELATED CONDITION
Parent terms: is a myopia
